cellular bud scar
Saccharomyces cerevisiae S288C, Gene Ontology annotations

Crater-like ring of chitinous scar tissue located on the surface of the mother cell. It is formed after the newly emerged daughter cell separates thereby marking the site of cytokinesis and septation. The number of bud scars that accumulate on the surface of a cell is a useful determinant of replicative age.

Identifier: GO:0005621
Parent terms: is a cellular anatomical structure; part of fungal-type cell wall
Aspect: cellular component
Evidence codes: IBA biological aspect of ancestor; IDA direct assay

Genes annotated directly (14):
- RGA1 (GTPase-activating protein RGA1): located in, IDA PMID:29074565
- CDC12 (septin CDC12): located in, IDA PMID:23345395
- SUN4 (putative glucosidase SUN4): located in, IDA PMID:27229769
- RAX1 (Rax1p): located in, IDA PMID:15356260; IDA PMID:25416945
- NBA1 (Nba1p): located in, IDA PMID:25416945; IDA PMID:30341817
- RAX2 (Rax2p): is active in, IBA | located in, IDA PMID:11110666; IDA PMID:15356260; IDA PMID:25416945
- PIR1 (beta-1,3-glucan linked protein): located in, IDA PMID:16278454
- NIS1 (Nis1p): located in, IDA PMID:25416945; IDA PMID:30341817
- BUD4 (Bud4p): located in, IDA PMID:23345395
- DSE2 (Dse2p): located in, IDA PMID:27229769
- DSE4 (endo-1,3(4)-beta-glucanase): located in, IDA PMID:27229769
- HSP150 (heat shock protein HSP150): located in, IDA PMID:16278454
- EGT2 (Egt2p): located in, IDA PMID:27229769
- GAS1 (1,3-beta-glucanosyltransferase GAS1): located in, IDA PMID:19793924
